Organism: Homo sapiens
Source: GenCC gene-disease validity submissions

Genes (1):
- C9 (complement C9): moderate (autosomal recessive, Ambry Genetics); strong (autosomal recessive, Labcorp Genetics (formerly Invitae)) PMID:9144525 PMID:9570574; moderate (unknown, Laboratory for Molecular Medicine)

Disease: complement component 9 deficiency
Identifier: MONDO:0013445
